small molecule binding
Arabidopsis thaliana, Gene Ontology annotations

Binding to a small molecule, any low molecular weight, monomeric, non-encoded molecule.

Identifier: GO:0036094
Parent terms: is a binding
Child terms with annotated genes: acyl binding (4); selenium binding (3); oxygen binding (7); vitamin binding (128); urea binding (1); ion binding (4718); organic acid binding (98); alcohol binding (28); monosaccharide binding (31); quinone binding (19); quaternary ammonium group binding (14); metal cluster binding (88); nitric oxide binding (2); alkene binding (5); heterocyclic compound binding (2841)
Aspect: molecular function
Further genes annotated only to more specific terms: 4876
Evidence codes: EXP inferred from experiment; IEA electronic annotation; IMP mutant phenotype

Genes annotated directly (3):
- ARA7 (Ras-related small GTP-binding family protein): enables, EXP PMID:20833725
- CHL (chloroplastic lipocalin): enables, IEA
- ETT (Transcriptional factor B3 family protein / auxin-responsive factor AUX/IAA-like protein): enables, IMP PMID:30202032
